# positive regulation of ureteric bud formation

Organism: Xenopus laevis
Source: Gene Ontology annotations
Aspect: biological process
Evidence codes: ISS sequence or structural similarity

Any process that increases the rate or extent of the developmental process pertaining to the initial formation of the ureteric bud from the Wolffian duct.

Genes annotated directly (1):
- gdnf.L (glial cell derived neurotrophic factor L homeolog): acts upstream of or within, ISS

Identifier: GO:0072107
Parent terms: is a regulation of ureteric bud formation; is a positive regulation of animal organ morphogenesis; is a positive regulation of epithelial tube formation
Regulates: positively regulates ureteric bud formation
